Organism: Homo sapiens
Source: ChEA3 tissue library, endocrine glands
Content: genes co-expressed with the factor in samples of this tissue

Co-expressed genes (300):
CTC1, HES7, UBAP2, TMC5, SNHG32, GNL3, CCAR1, RABGGTB, DKC1, ZNF75A, C19orf48P, TAF1D, BLTP3A, FSD2, NPM1P14, RPL21, CSKMT, CDC5L, EIF4A2, FCGR2A, SETP5, SIAE, NOP58, RANBP1, TRO,
COX7C, UST, TMEM107, SCUBE2, NDUFS7, RBMX, DDX39B, RP11-701H24.9, ADCY9, FASTKD4, RPL3, UBAP2L, NOP56, CCNL1, HINT3, ADCY3, JAM3, HOXB4, RPL17, DPP9, ZNF638, AC069368.3, CTD-3105H18.16, RP11-196G11.1, ARL2-SNX15,
GNPTAB, CH17-385C13.2, SNHG33, RACK1, GDF7, TMEM45B, MAGED4, RPL13A, RP11-20I23.1, SPPL2B, WBP1, MS4A4A, H4C16, NAP1L1P2, C12orf57, RTL1, SYNE3, RSL1D1, PCDHGC4, ADORA3, NOP53, PLA2G12AP1, CTD-2554C21.1, NEK8, SMURF2,
RP11-345J4.3, MRPS12, H2BC21, CRPPA, TMEM170B, C19orf44, RPL32, RP11-301M17.1, MS4A14, U91328.2, TEX22, ATP5MK, XXBAC-B562F10.12, RPS8, ZMYM2, ZNF133, PML, RNF126P1, FZD4, VSIG8, PHB2, ABCF3, CH507-42P11.1, C2orf42, EEF1B2,
HCRTR1, PPP1R26P1, AC009065.1, C10orf62, RP11-536C10.12, CHST8, EEF1A1P5, RPL4, SYS1-DBNDD2, SP5, RP11-514O12.4, H2BC7, ADRB2, EIF4A1, H4C5, WAS, FTH1P10, KB-1183D5.16, AC007559.1, RP11-51L5.7, RP11-112J1.3, MSNP1, RSL24D1P1, CTD-2207O23.12, ARGFX,
RPL21P12, ANKRD34A, PAICSP4, AC097533.1, RP11-206F17.2, PPP1R14BP2, RP4-559A3.7, SETD9, PBX2P1, KLF15, ABHD17AP4, DNAJB12, FTOP1, DUSP15, ADGRF3, RPL14P1, AC007229.3, EGFLAM, GAL3ST2, PPP1R16B, SLED1, TEX101, H2BC6, RTP4, ATP5MC3,
FAM177B, RP5-837I24.1, RNF39, H3-7, H2AC21, RFESD, ALOX12P1, CEP83, NKD1, MC5R, H3C11, CH17-125A10.1, ZGPAT, AQP9, ACSBG2, TRAV26-2, ACOX1, RP11-1217F2.9, RP11-174O3.3, RPL13, RARB, TRAV4, TIMP4, ARMC12, C14orf132,
H2AC12, PHKA1P1, HEATR5A, AC003002.6, RP11-540D14.8, RP4-665N4.4, DIXDC1, TFAP2B, RPL18A, RP1-179P9.3, PLET1, RP1-317E23.6, ABCB5, METTL15P1, CDS2, SLC38A6, H2BC8, AL022578.1, MRC1, CTD-2224J9.8, RPS13, TNMD, RP11-286H14.4, AC019097.7, ABCD2,
H3C6, MSX1, CABLES1, PXT1, P2RY13, ABC13-47656900H15.1, KLHL2P1, PDCD5P1, CATSPERE, RP11-872D17.8, WDR87, CROCCP4, CTD-2006C1.13, CRB2, PCDHB14, PDGFRL, RCOR2, C19orf67, ASPDH, IPO7P2, RP11-277E18.2, AC092066.6, PDE2A, KB-67B5.12, RP11-98H4.1,
FAR1P1, SMIM3, PPP1R1AP1, DCHS1, RHOQP3, RP11-74M13.5, MBTPS2, AD000671.6, JAK3, MN1, SEMA4D, PIK3R5, HERC2P10, SLC25A20, TBC1D16, AC010646.3, SLC22A23, XRCC6P3, TRIM60P17, RP11-441M10.1, SKA2P1, HMGB3P24, HDC, AC005154.8, RPL23A,
LPAR1, C2CD4B, AAK1, TRAT1, HLA-W, CTD-2535L24.2, EEF1DP2, IRAK3, RAB1C, HOXD9, ADAMTS2, TRAV13-1, CTB-133G6.1, WRAP53, RP11-475E11.9, FTH1P11, EED, RP1-136J15.5, RP11-565P22.6, ZNF324B, DEPP1, AC021106.1, IL32, WDR74, TLR1,
ARHGEF40, RP11-381O7.3, SRP68, GTF2IP9, SOX10, RP11-420K14.1, ILF2P1, SLC9C2, FBXL22, CYCSP26, RP11-347C12.3, FAM187B2P, OR10AE3P, TAGAP, RP11-554D15.2, GTF2F2P2, HNRNPCL3, TEPSIN, RPL5, KCTD8, HNRNPCL4, BPIFA4P, AC003002.4, AC067940.1, FAM74A3

Transcription factor: ZBED9 (SCAN domain containing 3)
